Gene list: A101D
Species: Homo sapiens
Database: Harmonizome dataset CCLE Cell Line Gene Mutation Profiles
Set type: cell line
Association: gene-cell line associations by mutation of gene in cell line
Measurement: gene mutation by hybrid capture sequencing

Genes (63):
- AAK1 (AP2 associated kinase 1)
- ADAM17 (ADAM metallopeptidase domain 17)
- ADAM28 (ADAM metallopeptidase domain 28)
- ADGRG4 (adhesion G protein-coupled receptor G4)
- AKAP12 (A-kinase anchoring protein 12)
- ATP13A5 (ATPase 13A5)
- BRAF (B-Raf proto-oncogene, serine/threonine kinase)
- CACNB2 (calcium voltage-gated channel auxiliary subunit beta 2)
- CASK (calcium/calmodulin dependent serine protein kinase)
- CCNG1 (cyclin G1)
- CEP43 (centrosomal protein 43)
- CHD1 (chromodomain helicase DNA binding protein 1)
- CLTCL1 (clathrin heavy chain like 1)
- CNTN6 (contactin 6)
- CREB3L2 (cAMP responsive element binding protein 3 like 2)
- CTBP2 (C-terminal binding protein 2)
- DACH1 (dachshund family transcription factor 1)
- ERCC2 (ERCC excision repair 2, TFIIH core complex helicase subunit)
- FLI1 (Fli-1 proto-oncogene, ETS transcription factor)
- FLNA (filamin A)
- FMN2 (formin 2)
- FMO4 (flavin containing dimethylaniline monoxygenase 4)
- FN1 (fibronectin 1)
- FOXP1 (forkhead box P1)
- GRIA3 (glutamate ionotropic receptor AMPA type subunit 3)
- GUCY2C (guanylate cyclase 2C)
- HNF1A (HNF1 homeobox A)
- ILK (integrin linked kinase)
- INPP5D (inositol polyphosphate-5-phosphatase D)
- KLK7 (kallikrein related peptidase 7)
- MAF (MAF bZIP transcription factor)
- MAML3 (mastermind like transcriptional coactivator 3)
- MAP3K1 (mitogen-activated protein kinase kinase kinase 1)
- MAP3K14 (mitogen-activated protein kinase kinase kinase 14)
- MAPKBP1 (mitogen-activated protein kinase binding protein 1)
- MAST4 (microtubule associated serine/threonine kinase family member 4)
- MYLK (myosin light chain kinase)
- NCAM1 (neural cell adhesion molecule 1)
- NEK3 (NIMA related kinase 3)
- NIPBL (NIPBL cohesin loading factor)
- NR1H2 (nuclear receptor subfamily 1 group H member 2)
- PAX3 (paired box 3)
- PDE4DIP (phosphodiesterase 4D interacting protein)
- PDGFRA (platelet derived growth factor receptor alpha)
- PHIP (PHIP subunit of CUL4-Ring ligase complex)
- PI4KB (phosphatidylinositol 4-kinase beta)
- PIK3C2G (phosphatidylinositol-4-phosphate 3-kinase catalytic subunit type 2 gamma)
- PPP2CA (protein phosphatase 2 catalytic subunit alpha)
- PRKDC (protein kinase, DNA-activated, catalytic subunit)
- PRKG1 (protein kinase cGMP-dependent 1)
- RAD21 (RAD21 cohesin complex component)
- RBBP8 (RB binding protein 8, endonuclease)
- RECQL4 (RecQ like helicase 4)
- SLC22A3 (solute carrier family 22 member 3)
- SLC6A8 (solute carrier family 6 member 8)
- SORL1 (sortilin related receptor 1)
- TEC (tec protein tyrosine kinase)
- TP63 (tumor protein p63)
- TRPM7 (transient receptor potential cation channel subfamily M member 7)
- TTN (titin)
- VEGFC (vascular endothelial growth factor C)
- ZAP70 (zeta chain of T cell receptor associated protein kinase 70)
- ZNF384 (zinc finger protein 384)
